Organism: Caenorhabditis elegans
Source: WormEnrichr
Each entry lists genes associated with a phenotype.

alkaline pH chemotaxis variant WBPhenotype:0002171: che-1, tax-4, tax-6, ncs-1, tax-2, egl-4, gcy-14
chemosensory response variant WBPhenotype:0001040: osm-11, che-3, hlh-29, hlh-28, daf-10
pheromone induced larval display defective WBPhenotype:0001692: daf-3, tax-4, srf-2, che-3, osm-3, daf-5, daf-6
pharyngeal contraction defective WBPhenotype:0000747: unc-89, phm-3, T09B4.2, chn-1, eat-6, eat-17
muscle arm development variant WBPhenotype:0000540: clh-5, daf-28, cwn-2, gex-3, unc-5, gex-2, wve-1, madd-2
larval development retarded WBPhenotype:0000442: clk-1, rpoa-12, rpc-2, tftc-3, rpb-11, rpc-25, hach-1
biosynthesis variant WBPhenotype:0001696: clk-1, icl-1, pugs-2, arl-3, tps-2, tps-1
male fertility variant WBPhenotype:0000784: clk-2, rad-9, umps-1, lem-3, rad-8, rad-4
embryo disorganized WBPhenotype:0000286: glp-1, ints-6, gad-1, cnx-1, cwn-1
larval development variant WBPhenotype:0000750: cnx-1, lin-5, arf-1, gpr-1, gpr-2
spicule insertion defective WBPhenotype:0000279: cod-7, cod-6, cod-10, cod-4, egl-8, cod-2, egl-19, cod-1
vulva uterus connection defective WBPhenotype:0000283: hda-1, egl-38, egl-13, nhr-25, hlh-2, egl-43, cog-1, lin-11
transgene expression undetectable cell specific WBPhenotype:0001376: med-1, mab-5, fozi-1, cog-1, pop-1, odr-7, med-2, R03C1.6
ray tips swollen WBPhenotype:0000285: col-34, ram-5, ram-1, ram-2, mab-7
pachytene arrested germline nuclei WBPhenotype:0001797: larp-1, ksr-2, mek-2, lin-45, let-60, gld-2, cpb-3, mpk-1
cryophilic WBPhenotype:0000997: ttx-1, crh-1, ttx-3, ttx-2, dgk-1
athermotactic WBPhenotype:0000999: tax-4, eat-4, crh-1, ttx-7, nlg-1, glc-3
enzyme activity variant WBPhenotype:0000727: mcp-1, ctl-2, vab-1, ctl-1, xrn-2, gana-1
organism osmostic stress resistant WBPhenotype:0002280: daf-2, ctl-2, ctl-1, ctl-3, flcn-1
defecation contraction variant WBPhenotype:0000210: plc-3, unc-26, cul-5, gon-14, egl-8
isthmus morphology defective WBPhenotype:0000491: cwn-2, sptl-1, pha-3, pha-2, ascc-1
epithelial cell morphology variant WBPhenotype:0000899: bus-8, mlt-10, nhr-40, cwn-2, kal-1, zen-4
excretory duct cell morphology variant WBPhenotype:0000917: let-4, egl-38, egg-6, cwn-2, bltp-3B
no differentiated gametes WBPhenotype:0000395: cyk-1, sun-1, cye-1, elac-2, par-1, par-2, par-3, par-4
extra distal tip cells WBPhenotype:0001927: bet-1, C37A2.t1, cki-1, mys-1, mys-2, nhr-25, cye-1, cdk-2
social behavior variant WBPhenotype:0001291: daf-1, ZK1248.11, qui-1, flp-18, daf-7
pheromone suppressed pumping defective WBPhenotype:0001733: ser-2, daf-1, C02D4.9, tdc-1, 21ur-14233, daf-7
yolk synthesis variant WBPhenotype:0000416: daf-2, vrp-1, lrp-2, ifc-2, fem-3, ceh-60
anoxia resistant WBPhenotype:0001381: daf-2, nsy-1, tir-1, sek-1, 21ur-15583
organ senescence variant WBPhenotype:0001740: eat-2, hsf-1, daf-2, tph-1, ZK1290.18
spontaneous spicule protraction WBPhenotype:0001741: plc-3, daf-2, unc-103, tnt-4, tnt-2, tnt-3, mup-2
hormetic temperature induced life span extension defective WBPhenotype:0001775: daf-18, daf-16, daf-2, R13H8.3, R13H8.4, R13H8.5
pathogen load variant WBPhenotype:0001819: nol-6, npr-1, daf-2, lys-7, lys-5, T07C4.3, thn-2, spp-1
oxygen consumption increased WBPhenotype:0002269: daf-2, phb-2, phb-1, acy-3, aak-2, gei-8
bordering WBPhenotype:0001820: npr-1, hlh-29, exp-1, unc-25, hlh-28, daf-7
cuticle shedding defect WBPhenotype:0000077: nas-37, CE7X_3.2, let-454, daf-9, qua-1, let-473
hermaphrodite germline proliferation variant WBPhenotype:0000892: W05B2.3, atx-2, hlh-2, daf-9, top-3A, D2045.5
cyproheptadine resistant WBPhenotype:0001603: eat-2, ser-3, ser-4, daf-16, R13H8.3, R13H8.5, ser-7, teg-4
neuron activation variant WBPhenotype:0001818: daf-19, egl-1, lin-39, tdc-1, tph-1, ZK1290.18
large WBPhenotype:0000319: unc-4, mafr-1, unc-6, nhr-49, daf-25, unc-41, dpy-9

Collection: Phenotypes WormBase 2018
